GO term: chromocenter
Species: Mus musculus
Database: Gene Ontology annotations
Description: A region in which centric, heterochromatic portions from more than one chromosomes form a compact structure.
Identifier: GO:0010369
Parent terms: is a intracellular membraneless organelle
Child terms with annotated genes: perinucleolar chromocenter (2)
Aspect: cellular component
Evidence codes: IBA biological aspect of ancestor; IDA direct assay; IEA electronic annotation; ISO sequence orthology

Genes annotated directly (15):
- Aurkb (aurora kinase B): located in, IDA (part of spermatocyte) PMID:19283064
- Cbx1 (chromobox 1): located in, IDA PMID:15322135; IDA (part of spermatid) PMID:17261847; IEA
- Cbx3 (chromobox 3): located in, IDA PMID:15322135; IEA
- Cbx5 (chromobox 5): located in, IDA PMID:17284516; IDA PMID:20219459; IDA PMID:22101327; IEA
- Cdca8 (cell division cycle associated 8): located in, IDA (part of spermatocyte) PMID:19283064
- Esco2 (establishment of sister chromatid cohesion N-acetyltransferase 2): located in, IDA PMID:22101327
- Fmr1 (fragile X messenger ribonucleoprotein 1): located in, IDA PMID:24813610
- Incenp (inner centromere protein): located in, IDA PMID:19283064
- Mbd5 (methyl-CpG binding domain protein 5): is active in, IBA | located in, ISO
- Mbd6 (methyl-CpG binding domain protein 6): is active in, IBA | located in, IEA; ISO
- Oip5 (Opa interacting protein 5): located in, IDA PMID:17284516
- Sall1 (spalt like transcription factor 1): located in, ISO
- Scmh1 (Scm polycomb group homolog 1): located in, IDA (part of spermatid) PMID:17215307
- Sox30 (SRY (sex determining region Y)-box 30): located in, IDA PMID:29848638
- Trim66 (tripartite motif-containing 66): located in, IDA PMID:15322135

Further genes annotated to more specific terms (2):
Piwil2, Tinf2
